Organism: Homo sapiens
Source: ChEA3 tissue library, lung
Content: genes co-expressed with the factor in samples of this tissue

Co-expressed genes (300):
KRASP1, TBX15, KRAS, FOXR1, SACS, WARS2, PHGDH, USP32P3, ADAM19, AKAP12, RP11-451J24.1, PGAM1P2, TRIM34, RP11-543E8.2, EEF1A1P27, MAP4K4, EIF4A1P6, OR2D3, ATP5F1BP1, CLMP, POTEKP, MT1P3, RPSAP25, FTH1P5, RPL29P24,
ACTR3P3, ACTBL2, LA16C-3G11.7, RP3-406A7.1, AC108039.1, RP11-824M15.3, NBPF20, RP11-343B5.1, RPS4XP6, PALM2AKAP2, RP11-347C18.1, RP11-249C24.12, RPL6P2, RPS4XP21, RPS4XP17, RPSAP31, ANP32AP1, RPS8P3, RP11-759L5.2, RPL10L, NPM1P43, NBPF10, RP4-580O19.2, RPS15AP25, HNRNPA1P43,
RP5-837J1.1, RP11-204K16.1, FRG1, RPSAP28, CDV3P1, RP11-109P14.8, DNAJC13, RP6-29D12.3, RP11-329A14.2, EEF1A1P12, AC068137.13, EEF1A1P10, CEP170, RP11-100E13.3, PRR13P4, RPS15AP9, ATP8B2, KRT8P10, CTC-756D1.1, RP11-538P18.1, RANP3, HSP90B2P, CTD-2061E19.1, RPL7P5, LRFN5,
OR10A4, AC006445.6, ABCG4, SUSD5, TRIP12, RPS23P7, KIAA1549L, RP11-147K6.2, ATP5MC2P1, FRMD6, RP11-92C4.4, AF131215.1, EIF2AK4, RPL18P13, RPL17P20, BEND4, NRIP3, ACTG1P21, RP11-567G24.1, CNN2P10, RPSAP23, BTF3P7, RP11-672L10.5, SNAI2, COX5BP1,
EXT1, RP11-438O11.1, RP1-146I3.1, TUBB4BP7, MEX3C, RBFOX2, DACT1, RP11-369G6.2, LAMB1, RPL4P3, RPL36AP6, MTOR, ARHGEF40, ZFYVE9, RPS3AP22, COL13A1, GPR176, GABRA3, RP11-214N15.5, CCDC144CP, DNMBP, RPL4P4, RPLP1P11, CDK6, NPM1P8,
HSPA1L, PGK1P2, LIPJ, WDR82P2, CAP1P2, SCDP1, RP11-543B16.2, RP11-39C10.1, ESX1, RIN1, MTHFD2P7, RP11-76H14.5, OR6A2, RPL34P33, HSPA8, ZNF462, AC114755.4, PSMD8P1, COL11A2P1, SAR1AP1, TMEM158, AC017079.3, FCF1P4, GAPDHP33, RP11-28P17.3,
CTD-2122P11.1, RP11-388B24.4, CSDE1, CTC-398G3.2, MMP14, ADAMTS6, FBN1, FBXL2, KIRREL1, SYNJ2, SDC4P, RP11-334L9.1, CUL7, AC092569.2, KPNA4, SCRN1, ZDBF2, KRT18P43, RAI14, DDR2, TCF12, EIF3EP1, CTD-2313D3.1, EEF1B2P2, USP46,
FERMT2, UBBP1, DPP3P1, MIB1, NRAS, OAF, FTH1P2, ZFTA, WLS, TPST1, NOTCH2, IPO5, MAGED4B, RP11-72K17.1, PLXNA1, TCAF1, RP11-215P8.1, P4HA2, PICALM, PKMP1, MMP16, RPL7P11, RIC1, DYNC1H1, PDGFRA,
RP3-486I3.4, RP11-164H5.1, TWSG1, PCDHGB3, CLIP2, IGF2BP2, RYK, RP11-157J24.1, RPLP0P6, RP11-286H14.4, CNRIP1, TMCO5B, RANP4, PHLDA1, AC099535.4, HSD3B2, TRIO, DSEL, WNT5A, TP53BP1, YES1, HDLBP, TBC1D16, GAPDHP44, RBM15B,
HERC2P10, FAT1, SHANK1, OR2D2, FOCAD, RP6-218J18.2, RP11-1217F2.1, TMEM35A, VAT1L, EIF4A1P10, TRAM2, KCNMA1, TLN2, HSP90AA6P, GPSM1, ADGRA3, MAP4, AC104076.2, BCAT1, PCDHGB4, SCARF2, SERPINH1, PCDH18, DLG4, KCNG1,
MARVELD1, MPDZ, SLC12A5, GNG12, MTHFD2P5, RPL17P51, COL12A1, ATP5PBP7, PCDHGA7, IPO7, EVC, NIN, SALL1, PCDHGB5, DBN1, CORO2B, DMRTC1, KIF7, ADGRA2, FKBP10, LLGL1, SEPTIN11, RP11-481K9.4, LAMA4, EPHB2,
C6orf120, SRRM4, ZSCAN23, ZC3H7B, MDN1, NT5E, GPRASP2, RP11-62G11.1, TRAK2, EVA1B, LRRC17, DYNC2H1, NID2, DCAF8L2, ARMCX2, SH3PXD2B, FZD7, RFX8, HPDL, EMILIN1, LHX1, SH3BP4, NPM1P49, COL6A2, FLNC

Transcription factor: ZNF697 (zinc finger protein 697)
